GO term: glycine import into mitochondrion
Species: Macaca mulatta
Database: Gene Ontology annotations
Description: The process in which glycine is transported from the cytosol into the mitochondrial matrix.
Identifier: GO:1904983
Synonyms: transmembrane glycine transport from cytosol to mitochondrion
Parent terms: is a amino acid transmembrane transport; is a glycine transport; is a import into the mitochondrion; is a carboxylic acid transmembrane transport
Aspect: biological process
Evidence codes: IBA biological aspect of ancestor; IEA electronic annotation

Genes annotated directly (1):
- SLC25A38 (solute carrier family 25 member 38): involved in, IEA; IBA
